Organism: Macaca mulatta
Source: Gene Ontology annotations
Aspect: biological process
Evidence codes: IEA electronic annotation

Genes annotated directly (1):
- RIPK1 (receptor interacting serine/threonine kinase 1): involved in, IEA

GO term: ripoptosome assembly involved in necroptotic process
The aggregation, arrangement and bonding together of ripoptosome components leading to a necroptotic process.
Identifier: GO:1901026
Parent terms: is a ripoptosome assembly; part of necroptotic process
